# positive regulation of hexokinase activity

Organism: Mus musculus
Source: Gene Ontology annotations
Aspect: biological process
Evidence codes: ISO sequence orthology; ISS sequence or structural similarity

Any process that activates or increases the frequency, rate or extent of hexokinase activity.

Genes annotated directly (3):
- Dusp12 (dual specificity phosphatase 12): involved in, ISO
- Pfkfb1 (6-phosphofructo-2-kinase/fructose-2,6-biphosphatase 1): involved in, ISO
- Tigar (Trp53 induced glycolysis regulatory phosphatase): involved in, ISS; ISO

Identifier: GO:1903301
Synonyms: positive regulation of ATP-dependent hexokinase activity; positive regulation of ATP:D-hexose 6-phosphotransferase activity; positive regulation of glucose ATP phosphotransferase activity; positive regulation of hexokinase (phosphorylating); positive regulation of hexokinase type IV glucokinase activity; up regulation of ATP-dependent hexokinase activity
Parent terms: is a positive regulation of kinase activity
